Organism: Homo sapiens
Source: DGIdb

Targets (21):
- A2M (alpha-2-macroglobulin): NCI
- CATSPER1 (cation channel sperm associated 1): activator; GuideToPharmacology
- CATSPER2 (cation channel sperm associated 2): activator; GuideToPharmacology
- CATSPER3 (cation channel sperm associated 3): activator; GuideToPharmacology
- CATSPER4 (cation channel sperm associated 4): activator; GuideToPharmacology
- CD40LG (CD40 ligand): NCI
- CYP1A2 (cytochrome P450 family 1 subfamily A member 2): DTC
- CYP2C19 (cytochrome P450 family 2 subfamily C member 19): DTC
- CYP2C9 (cytochrome P450 family 2 subfamily C member 9): DTC
- CYP2D6 (cytochrome P450 family 2 subfamily D member 6 (gene/pseudogene)): DTC
- CYP3A4 (cytochrome P450 family 3 subfamily A member 4): DTC
- EDN1 (endothelin 1): NCI
- F2R (coagulation factor II thrombin receptor): NCI
- PTGDR (prostaglandin D2 receptor): agonist; GuideToPharmacology
- PTGER1 (prostaglandin E receptor 1): agonist; ChEMBL, GuideToPharmacology, TEND, TdgClinicalTrial
- PTGER2 (prostaglandin E receptor 2): agonist; ChEMBL, GuideToPharmacology, TEND, TTD, TdgClinicalTrial
- PTGER4 (prostaglandin E receptor 4): agonist; GuideToPharmacology
- PTGIR (prostaglandin I2 receptor): agonist; GuideToPharmacology
- TBXA2R (thromboxane A2 receptor): TTD
- THBD (thrombomodulin): NCI
- THPO (thrombopoietin): NCI

Compound: ALPROSTADIL
